Compounds and their targets, Probes & Drugs
Organism: Homo sapiens

PD169621: CTSC (covalent; biochemical pActivity 8.13; cellular pActivity 8.13)
PD169630: CTSC (covalent; biochemical pActivity 8.17; cellular pActivity 8.17)
PD169625: CTSC (covalent; biochemical pActivity 8.24; cellular pActivity 8.24)
PD138410: CTSC (covalent; biochemical pActivity 8.2; cellular pActivity 8.2)
PD169623: CTSC (covalent; biochemical pActivity 8.33; cellular pActivity 8.33)
PD169631: CTSC (covalent; biochemical pActivity 8.64; cellular pActivity 8.64)
PD169628: CTSC (covalent; biochemical pActivity 8.66; cellular pActivity 8.66)
PD138447: CTSC (covalent; biochemical pActivity 9.6; cellular pActivity 8.8)
PMID3941405C3d: CTSC (inhibitor; biochemical pActivity 5.57)
IcatCXPZ-01: CTSC (inhibitor; biochemical pActivity 7.82)
GSK2793660: CTSC (inhibitor; biochemical pActivity 9.18)
PD193350: CTSC (inhibitor; covalent)
PD193352: CTSC (inhibitor; covalent)
PD193962: CTSC (inhibitor; covalent; biochemical pActivity 6.8)
PD193958: CTSC (inhibitor; covalent; biochemical pActivity 7.17)
PD195588: CTSC (inhibitor; covalent; biochemical pActivity 7.3); CTSH (biochemical pActivity 4.54); CTSL (biochemical pActivity 4.59)
PD193956: CTSC (inhibitor; covalent; biochemical pActivity 8.2)
Brensocatib: CTSC (inhibitor; covalent; biochemical pActivity 8.5; cellular pActivity 7.99; drug target)
PD193960: CTSC (inhibitor; covalent; biochemical pActivity 8.8)
PD193966: CTSC (inhibitor; covalent; biochemical pActivity 9.4)
LY-2811376: CTSD (biochemical pActivity 4.8); BACE2 (biochemical pActivity 6.04); BACE1 (competitive inhibitor; biochemical pActivity 6.62; cellular pActivity 6.57)
CHEMBL401473: CTSD (biochemical pActivity 5.31; cellular pActivity 5.41); BACE2 (biochemical pActivity 5.66; cellular pActivity 5.84); BACE1 (biochemical pActivity 8.23; cellular pActivity 7.6)
PD081360: CTSD (biochemical pActivity 5.36); BACE1 (biochemical pActivity 7.14)
PD080777: CTSD (biochemical pActivity 5.41); BACE1 (biochemical pActivity 7.72)
PS-154636-1: CTSD (biochemical pActivity 5.44); PMII (biochemical pActivity 6.23)
PD129831: CTSD (biochemical pActivity 5.57); BACE2 (biochemical pActivity 5.79); BACE1 (biochemical pActivity 7.12; cellular pActivity 6.81)
AMG-8718: CTSD (biochemical pActivity 5.64); BACE2 (biochemical pActivity 8.3); BACE1 (inhibitor; biochemical pActivity 9.15; cellular pActivity 8.36)
PS-725074: CTSD (biochemical pActivity 5.8); PMII (biochemical pActivity 6.3)
PD129834: CTSD (biochemical pActivity 5.85); BACE1 (biochemical pActivity 7.57; cellular pActivity 7.35)
PS-222036: CTSD (biochemical pActivity 5.89); PMII (biochemical pActivity 6.36)
PS-444035: CTSD (biochemical pActivity 5.92); PMII (biochemical pActivity 6.66)
PD129833: CTSD (biochemical pActivity 6.09); BACE2 (biochemical pActivity 6.09); BACE1 (biochemical pActivity 8.0; cellular pActivity 7.7)
PMID23981898C11d: CTSD (biochemical pActivity 6.09); CYP3A4 (biochemical pActivity 6.7); BACE1 (competitive inhibitor; biochemical pActivity 8.4; cellular pActivity 8.0)
PD082534: CTSD (biochemical pActivity 6.22); BACE1 (biochemical pActivity 7.74)
CatD-IN-1: CTSD (biochemical pActivity 6.36)
PD082702: CTSD (biochemical pActivity 6.37); BACE1 (biochemical pActivity 8.06)
K-Ras(G12C) inhibitor 6: CTSD (biochemical pActivity 6.58); BACE1 (biochemical pActivity 6.92)
PD082353: CTSD (biochemical pActivity 6.68); BACE1 (biochemical pActivity 7.85)
GRL-7234: CTSD (biochemical pActivity 7.39); BACE2 (biochemical pActivity 7.51); BACE1 (biochemical pActivity 8.96; cellular pActivity 7.41)
PD119174: CTSD (biochemical pActivity 7.46); REN1 (biochemical pActivity 9.55)
